cellular response to glycoprotein (GO:1904588)
Homo sapiens, miEAA, GO Annotations indirect mature

microRNAs (3):
hsa-miR-1-3p, hsa-miR-335-5p, hsa-miR-181a-5p
